GO term: prenyltransferase activity
Species: Candidozyma auris
Database: Gene Ontology annotations
Description: Catalysis of the transfer of a prenyl group from one compound (donor) to another (acceptor).
Identifier: GO:0004659
Parent terms: is a transferase activity, transferring alkyl or aryl (other than methyl) groups
Child terms with annotated genes: protein prenyltransferase activity (7); protoheme IX farnesyltransferase activity (2); prenyl diphosphate synthase activity (3)
Aspect: molecular function
Evidence codes: IEA electronic annotation

Genes annotated directly (3):
- CJI97_004745: enables, IEA
- CJI97_004185: enables, IEA
- B9J08_004122: enables, IEA

Further genes annotated to more specific terms (11):
- B9J08_000306
- B9J08_000696
- B9J08_001668
- B9J08_001965
- B9J08_001994
- B9J08_003125
- B9J08_004587
- B9J08_004706
- B9J08_005531
- CJI97_002185
- CJI97_005612
